Disease: Bardet-Biedl syndrome 9
Species: Homo sapiens
Database: GenCC gene-disease validity submissions
Identifier: MONDO:0014437

Genes (1):
- BBS9 (Bardet-Biedl syndrome 9): strong (autosomal recessive, Genomics England PanelApp); strong (autosomal recessive, Labcorp Genetics (formerly Invitae)) PMID:250490 PMID:251248; definitive (autosomal recessive, G2P) PMID:16380913 PMID:22353939; strong (autosomal recessive, PanelApp Australia) PMID:16380913 PMID:22353939; 1 more
